cyc (cycle)
Drosophila melanogaster, TFLink, small- and large-scale evidence

Targets (119):
- bcd (bicoid)
- CG6503 (uncharacterized protein)
- CG12862 (uncharacterized protein)
- CG32017 (uncharacterized protein)
- RabX4 (RabX4)
- wntD (wnt inhibitor of Dorsal)
- Npc2b (Niemann-Pick type C-2b)
- CG5611 (uncharacterized protein)
- l(2)34Fd (lethal (2) 34Fd)
- brwl (brickwall)
- aralar1 (aralar1)
- Mtl (Mig-2-like)
- nebu (nebulosa)
- Mal-A7 (Maltase A7)
- CG5439 (uncharacterized protein)
- Pld (Phospholipase D)
- unc-13-RB
- KaiR1D (Kainate-type ionotropic glutamate receptor subunit 1D)
- vri (vrille)
- Sk2 (Sphingosine kinase 2)
- CHMP2B (Charged multivesicular body protein 2b)
- pre-mod(mdg4)-AD (pre-mod(mdg4)-AD)
- Timp (Tissue inhibitor of metalloproteases)
- CG1628 (uncharacterized protein)
- tim (timeless)
- unc-13-RC
- CG10505-RA
- Pdp1 (PAR-domain protein 1)
- Su(P) (Suppressor of ref(2)P sterility)
- mRpL23 (mitochondrial ribosomal protein L23)
- nuf (nuclear fallout)
- Hexo2 (Hexosaminidase 2)
- CG16716-RB
- Moe (Moesin)
- SMC6 (Structural maintenance of chromosomes 6)
- mRpL41 (mitochondrial ribosomal protein L41)
- Zyx (Zyxin)
- CG9394 (uncharacterized protein)
- bbx (bobby sox)
- hebe (hebe)
- ERR (estrogen-related receptor)
- rad-RB
- Reph (Regulator of eph expression)
- CG3927 (uncharacterized protein)
- Pgk (Phosphoglycerate kinase)
- Kif3C (Kinesin family member 3C)
- Ucp4A (Uncoupling protein 4A)
- Ugt35C1 (UDP-glycosyltransferase family 35 member C1)
- CaMKII (Calcium/calmodulin-dependent protein kinase II)
- Sfmbt (Scm-related gene containing four mbt domains)
- CenG1A (Centaurin gamma 1A)
- CG34370 (uncharacterized protein)
- HPS1 (Hermansky-Pudlak Syndrome 1)
- imd (immune deficiency)
- eEF5 (eukaryotic translation elongation factor 5)
- moody (moody)
- Eno (Enolase)
- RpS3A (Ribosomal protein S3A)
- Rcd-1r (Rcd-1 related)
- CG4101 (uncharacterized protein)
- Asator (asator)
- CG4496 (uncharacterized protein)
- CG1792 (uncharacterized protein)
- Tcs5 (Threonyl-carbamoyl synthesis 5)
- per (period)
- ninaC (neither inactivation nor afterpotential C)
- nuf-RB
- mRpS23 (mitochondrial ribosomal protein S23)
- CG9815 (uncharacterized protein)
- Mal-A8 (Maltase A8)
- Ugt86Dd-RB
- unc-13 (unc-13)
- CG8773 (uncharacterized protein)
- Rab32 (Rab32)
- Atg18a (Autophagy-related 18a)
- Oatp33Ea (Organic anion transporting polypeptide 33Ea)
- Ndae1 (Na[+]-driven anion exchanger 1)
- Ciao1 (Ciao1)
- CAP (CAP)
- CG32115 (uncharacterized protein)
- CtBP (C-terminal Binding Protein)
- Ank2-RH
- PAN3 (Poly(A) specific ribonuclease subunit PAN3)
- Gapdh2 (Glyceraldehyde 3 phosphate dehydrogenase 2)
- oys (oysgedart)
- Cipc (Clock interacting protein circadian)
- wdp (windpipe)
- ZnT63C (Zinc transporter 63C)
- Oatp33Ea-RA
- ppk29 (pickpocket 29)
- CG14968 (uncharacterized protein)
- gw (gawky)
- Picot (picot)
- CG9837 (uncharacterized protein)
- CG17378 (uncharacterized protein)
- larp (La related protein)
- dC1GalT6
- CG32377-RA
- Ntan1 (N-terminal amidohydrolase 1)
- MFS14 (Major Facilitator Superfamily Transporter 14)
- CG8142 (uncharacterized protein)
- Mad (Mothers against dpp)
- Ank2 (Ankyrin 2)
- CG9760 (uncharacterized protein)
- TTLL6A (Tubulin tyrosine ligase-like 6A)
- CG6048 (uncharacterized protein)
- CG2004 (uncharacterized protein)
- CG43219 (uncharacterized protein)
- CG13501 (uncharacterized protein)
- CG33510 (uncharacterized protein)
- Lpin (Lipin)
- Rrp40 (Ribosomal RNA processing 40)
- CG11669-RA
- MFS9 (Major Facilitator Superfamily Transporter 9)
- Usp8 (Ubiquitin specific protease 8)
- CG8079 (uncharacterized protein)
- Dp1 (Dodeca-satellite-binding protein 1)
- CG6204 (uncharacterized protein)
- CG10505 (uncharacterized protein)
